Curated gene-disease associations, Comparative Toxicogenomics Database
Organism: Homo sapiens

Myasthenic Syndrome, Congenital, Fast-Channel: CHRNA1 (OMIM 608930); CHRND (OMIM 616322); CHRNE (OMIM 616324)
Myasthenic syndrome, congenital, postsynaptic slow-channel: CHRNA1 (OMIM 601462)
Myasthenic syndrome, congenital, type Id: CHRNE (OMIM 608931); GFPT1 (OMIM 608931); MUSK (OMIM 608931)
Mycobacterium Infections, Nontuberculous: IFNGR1 (OMIM 209950)
Mycobacterium tuberculosis, susceptibility to infection by: HLA-DQA1 (PMID 26829749); TNFSF8 (PMID 30202016)
Mycoplasma Infections: CASP3 (PMID 20179380); CDH1 (PMID 20179380); NOS2 (PMID 20179380)
Mycosis Fungoides: TNFRSF1B (PMID 26258847)
Myelocerebellar Disorder: SAMD9L (OMIM 159550)
Myelodysplastic-Myeloproliferative Diseases: EZH2 (PMID 20601953)
Myeloperoxidase Deficiency: MPO (OMIM 254600)
Myeloproliferative Syndrome, Transient: GATA1 (OMIM 159595)
Myoclonic dystonia: KCTD17 (OMIM 616398); SGCE (OMIM 159900)
Myoclonus: MECP2 (PMID 19559301)
Myoglobinuria: LDHA (PMID 21332213)
Myoglobinuria, Acute Recurrent, Autosomal Recessive: LPIN1 (OMIM 268200)
Myopathy with Abnormal Lipid Metabolism: FLAD1 (OMIM 255100)
Myopathy with Lactic Acidosis, Hereditary: ISCU (OMIM 255125)
Myopathy with lactic acidosis and sideroblastic anemia: PUS1 (OMIM 600462); YARS2 (OMIM 613561)
Myopathy, Central Core: RYR1 (PMID 14570802, 14708096, 16917943)
Myopathy, Centronuclear, Autosomal Recessive: BIN1 (OMIM 255200); SPEG (OMIM 615959)
Myopathy, Congenital, Compton-North: CNTN1 (OMIM 612540)
Myopathy, Distal 2: MATR3 (OMIM 606070)
Myopathy, Distal 3: HNRNPA1 (OMIM 610099)
Myopathy, Distal, with Anterior Tibial Onset: DYSF (PMID 15535137)
Myopathy, Early-Onset, with Fatal Cardiomyopathy: TTN (OMIM 611705)
Myopathy, Hyaline Body, Autosomal Recessive: MYH7 (OMIM 255160)
Myopathy, Mitochondrial Progressive, With Congenital Cataract, Hearing Loss, And Developmental Delay: GFER (OMIM 613076)
Myopathy, Mitochondrial, Lethal Infantile: TRNT (OMIM 551000)
Myopathy, Myofibrillar, Desmin-Related: DES (PMID 20718792, 30055862)
Myopathy, Reducing Body, X-Linked, Childhood-Onset: FHL1 (OMIM 300718)
Myopathy, Reducing Body, X-Linked, Early-Onset, Severe: FHL1 (OMIM 300717)
Myopathy, X-Linked, with Excessive Autophagy: VMA21 (OMIM 310440)
Myopia 6: SCO2 (OMIM 608908)
Myosclerosis, Autosomal Recessive: COL6A2 (OMIM 255600)
Myositis Ossificans: ACVR1 (OMIM 135100)
Myositis, Inclusion Body: GNE (PMID 17261181)
Myostatin-related muscle hypertrophy: MSTN (PMID 15215484, 19248183)
Myotilinopathy: MYOT (PMID 15111675)
Myotonia: DMPK (PMID 24039817); SCN4A (PMID 8308722); MBNL1 (PMID 24039817)
Myotonia Congenita: CLCN1 (PMID 20399394); SCN4A (PMID 1316765)
